GO term: positive regulation of synaptic transmission
Species: Macaca mulatta
Database: Gene Ontology annotations
Description: Any process that activates or increases the frequency, rate or extent of synaptic transmission, the process of communication from a neuron to a target (neuron, muscle, or secretory cell) across a synapse.
Identifier: GO:0050806
Synonyms: up regulation of synaptic transmission; up-regulation of synaptic transmission; upregulation of synaptic transmission
Parent terms: is a positive regulation of cell communication; is a positive regulation of signaling; is a modulation of chemical synaptic transmission
Regulates: positively regulates chemical synaptic transmission
Child terms with annotated genes: positive regulation of neurotransmitter secretion (7); positive regulation of synaptic transmission, cholinergic (2); positive regulation of synaptic transmission, dopaminergic (2); positive regulation of synaptic transmission, GABAergic (6); positive regulation of synaptic transmission, glutamatergic (12); positive regulation of synaptic transmission, glycinergic (1); long-term synaptic potentiation (25); positive regulation of neuromuscular synaptic transmission (1); positive regulation of long-term synaptic potentiation (12); negative regulation of long-term synaptic depression (1)
Aspect: biological process
Evidence codes: IBA biological aspect of ancestor; IEA electronic annotation

Genes annotated directly (1):
- NMU (neuromedin U): involved in, IBA

Genes annotated directly: involved in, IEA (8):
DLG4, SORCS3, SYT1, GRIK2, IQSEC2, TNF, LGI1, KCTD13

Further genes annotated to more specific terms (60):
- ADCY1 (adenylate cyclase 1)
- AGER (advanced glycosylation end-product specific receptor)
- AKAP5 (A-kinase anchoring protein 5)
- APP (amyloid beta precursor protein)
- ARRB2 (arrestin beta 2)
- BGLAP (bone gamma-carboxyglutamate protein)
- CACNG2 (calcium voltage-gated channel auxiliary subunit gamma 2)
- CACNG3 (calcium voltage-gated channel auxiliary subunit gamma 3)
- CACNG4 (calcium voltage-gated channel auxiliary subunit gamma 4)
- CACNG5 (calcium voltage-gated channel auxiliary subunit gamma 5)
- CACNG7 (calcium voltage-gated channel auxiliary subunit gamma 7)
- CACNG8 (calcium voltage-gated channel auxiliary subunit gamma 8)
- CALM1 (calmodulin 1)
- CALM2 (calmodulin 2)
- CALM3 (calmodulin 3)
- CAMK2A (calcium/calmodulin dependent protein kinase II alpha)
- CAMK2B (calcium/calmodulin dependent protein kinase II beta)
- CAMK2D (calcium/calmodulin dependent protein kinase II delta)
- CAMK2G (calcium/calmodulin dependent protein kinase II gamma)
- CCL2 (C-C motif chemokine ligand 2)
- CCR2 (C-C motif chemokine receptor 2)
- CHRD (chordin)
- CHRNA7 (cholinergic receptor nicotinic alpha 7 subunit)
- CRHR1 (corticotropin releasing hormone receptor 1)
- CRHR2 (corticotropin releasing hormone receptor 2)
- EPHB2 (EPH receptor B2)
- FLOT1 (flotillin 1)
- GPER1 (G protein-coupled estrogen receptor 1)
- GPR158 (G protein-coupled receptor 158)
- GRIN2A (glutamate ionotropic receptor NMDA type subunit 2A)
- GRIN2B (glutamate ionotropic receptor NMDA type subunit 2B)
- GRIN2C (glutamate ionotropic receptor NMDA type subunit 2C)
- GRIN2D (glutamate ionotropic receptor NMDA type subunit 2D)
- IGSF11 (immunoglobulin superfamily member 11)
- KIF5B (kinesin family member 5B)
- LGMN (legumain)
- MME (membrane metalloendopeptidase)
- MPP2 (MAGUK p55 scaffold protein 2)
- NALCN (sodium leak channel, non-selective)
- NFATC4 (nuclear factor of activated T cells 4)
- NLGN1 (neuroligin 1)
- NLGN2 (neuroligin 2)
- NOG (noggin)
- NPS (neuropeptide S)
- NTRK2 (neurotrophic receptor tyrosine kinase 2)
- RAPSN (receptor associated protein of the synapse)
- RELN (reelin)
- RGS14 (regulator of G protein signaling 14)
- SHANK3 (SH3 and multiple ankyrin repeat domains 3)
- SHISA7 (shisa family member 7)
- SLC24A1 (solute carrier family 24 member 1)
- SLC24A2 (solute carrier family 24 member 2)
- SLC7A10 (solute carrier family 7 member 10)
- SLC8A2 (solute carrier family 8 member A2)
- SLC8A3 (solute carrier family 8 member A3)
- SQSTM1 (sequestosome 1)
- STX1A (syntaxin 1A)
- STX1B (syntaxin 1B)
- SYT12 (synaptotagmin 12)
- ZDHHC12 (zinc finger DHHC-type palmitoyltransferase 12)
